# X-linked spermatogenic failure 3

Organism: Homo sapiens
Source: Alliance of Genome Resources disease annotations
Evidence codes: IAGP association of genotype and phenotype

A spermatogenic failure characterized by asthenoteratozoospermia with multiple morphologic abnormalities of the flagella that has material basis in hemizygous mutation in the CFAP47 gene on chromosome Xp21.1.

Associated genes (1):
- CFAP47 (cilia and flagella associated protein 47): implicated, IAGP

Identifier: DOID:0112274
Synonyms: SPGFX3
Parent terms: is a X-linked recessive disease; is a spermatogenic failure
